microRNA: mmu-miR-6898-5p
Species: Mus musculus
Database: DIANA-TarBase v9

Targets supported by HITS-CLIP (3):
- Cbll1 (Cbl proto-oncogene like 1)
- Ormdl3 (ORM1-like 3 (S. cerevisiae))
- Ubtf (upstream binding transcription factor, RNA polymerase I)
